# Kinome_2677

Organism: Homo sapiens
Source: DSigDB
Evidence: kinase inhibitor profiling, Roche panel

Targets (2):
- FLT1 (fms related receptor tyrosine kinase 1): Ki 5.01187 nM
- FLT3 (fms related receptor tyrosine kinase 3): Ki 1.0 nM
